GO term: positive regulation of mitotic metaphase/anaphase transition
Species: Nakaseomyces glabratus CBS 138
Database: Gene Ontology annotations
Description: Any process that activates or increases the frequency, rate or extent of the cell cycle process in which a cell progresses from metaphase to anaphase during mitosis, triggered by the activation of the anaphase promoting complex by Cdc20/Sleepy homolog which results in the degradation of Securin.
Identifier: GO:0045842
Synonyms: up regulation of mitotic metaphase/anaphase transition; up-regulation of mitotic metaphase/anaphase transition; upregulation of mitotic metaphase/anaphase transition
Parent terms: is a regulation of mitotic metaphase/anaphase transition; is a positive regulation of mitotic nuclear division; is a positive regulation of mitotic sister chromatid separation; is a positive regulation of mitotic cell cycle phase transition; is a positive regulation of metaphase/anaphase transition of cell cycle
Regulates: positively regulates metaphase/anaphase transition of mitotic cell cycle
Child terms with annotated genes: negative regulation of mitotic spindle assembly checkpoint signaling (3)
Aspect: biological process
Evidence codes: IEA electronic annotation

Genes annotated directly: acts upstream of or within, IEA (5):
CAGL0D03564g, CAGL0E04752g, CAGL0H07535g, CAGL0J11638g, CAGL0K06699g

Further genes annotated to more specific terms (3):
- CAGL0F01397g
- CAGL0I07029g
- GLC7 (type 1 serine/threonine-protein phosphatase catalytic subunit GLC7)
